Organism: Homo sapiens
Source: Gene Ontology annotations
Aspect: biological process
Evidence codes: IDA direct assay; IMP mutant phenotype

Genes annotated directly (2):
- DHX35 (DEAH-box helicase 35): involved in, IMP PMID:39037956
- MAVS (mitochondrial antiviral signaling protein): involved in, IDA PMID:16127453

GO term: positive regulation of IP-10 production
Any process that activates or increases the frequency, rate, or extent of production of IP-10.
Identifier: GO:0071660
Synonyms: positive regulation of chemokine (C-C motif) ligand 10 production; positive regulation of CXCL10 production
Parent terms: is a positive regulation of chemokine production; is a regulation of IP-10 production
Regulates: positively regulates IP-10 production
